# GO0004835 tubulin tyrosine ligase activity

Organism: Homo sapiens
Source: miEAA, miRWalk GO mature

microRNAs (18):
hsa-miR-30b-5p hsa-miR-124-3p hsa-miR-193b-3p hsa-miR-18a-3p hsa-let-7e-5p hsa-miR-324-3p hsa-miR-7-5p hsa-miR-149-5p hsa-miR-296-3p hsa-miR-16-5p hsa-miR-320c hsa-miR-335-5p hsa-miR-92a-3p hsa-let-7b-5p hsa-miR-877-3p hsa-miR-34a-5p hsa-miR-98-5p hsa-miR-106a-5p
